Organism: Homo sapiens
Source: miEAA, miRTarBase mature

microRNAs (3):
hsa-miR-181a-5p, hsa-miR-24-3p, hsa-miR-432-3p

microRNA set: FBXO34
